Set: NRG1
Species: Homo sapiens
Database: Enrichr library BioPlex 2017
Set type: proteins that physically interact with the named protein or belong to its complex
Resource: http://bioplex.hms.harvard.edu/

Genes (33):
ADGRL1, ATP7B, B3GNT2, CISD2, CNTNAP3, DNAAF5, DSE, GALNT11, GLMN, HLA-DPB1, HS6ST1, INTS7, LARGE2, LEMD3, LGR4, LSR, MBOAT7, PGAP1, POMT1, RHOBTB3, SFXN3, SLC25A16, SLC25A23, SLC35B2, SLC67A1,
SREBF2, TM2D3, TMEM164, TMEM39B, TMEM63B, TMTC4, TUBB3, ZDHHC17
